# pharyngeal bar

Organism: Drosophila melanogaster
Source: Alliance of Genome Resources curated wild-type expression

Longitudinal chitinous ridge that extends ventrally along the entire length of the floor of the larval pharynx. There are 9 of these folds in third instar larvae and 7 in the second.

Genes expressed here (1):
- Pax (Paxillin): (embryonic stage 16, RNA in situ) PMID:11179695

Identifier: FBbt:00001867
Synonyms: pharyngeal rib; pharyngeal ridge; T rib; T-bar
Parent terms: is a cuticular specialization; part of embryonic/larval pharynx
